Set: Left cylindrical power 5086 raw
Species: Homo sapiens
Database: Enrichr library UK Biobank GWAS v1
Set type: genes mapped to variants associated with a trait
Resource: https://www.ukbiobank.ac.uk/tag/gwas/

Genes (16):
EPB41L4A, ETV3L, GFPT1, MMUT, NFATC1, NPLOC4, PCK2, PRL, RBFOX1, RLN2, SLC30A10, SURF6, VWC2L, ZCCHC9, ZDHHC9, ZNF160
